Organism: Canis lupus familiaris
Source: Gene Ontology annotations
Aspect: biological process
Evidence codes: IEA electronic annotation

Genes annotated directly (1):
- BCL2 (BCL2 apoptosis regulator): involved in, IEA

Further genes annotated to more specific terms (53):
- A0A8I3NJ60
- A0A8I3QW15
- A0A8I3S6W3
- A0A8I3S711
- A0A8I3SC01
- ADAR (adenosine deaminase RNA specific)
- ADARB1 (adenosine deaminase RNA specific B1)
- AICDA (activation induced cytidine deaminase)
- APOBEC3Z1 (apolipoprotein B mRNA editing enzyme, catalytic polypeptide-like 3Z1)
- APOBEC3Z3 (apolipoprotein B mRNA editing enzyme, catalytic polypeptide-like 3Z3)
- BANF1 (barrier to autointegration nuclear assembly factor 1)
- CNOT7 (CCR4-NOT transcription complex subunit 7)
- CXCL8 (C-X-C motif chemokine ligand 8)
- DDB1 (damage specific DNA binding protein 1)
- FAM111A (FAM111 trypsin like peptidase A)
- FKBP6 (FKBP prolyl isomerase family member 6 (inactive))
- HACD3 (3-hydroxyacyl-CoA dehydratase 3)
- ILF3 (interleukin enhancer binding factor 3)
- INPP5K (inositol polyphosphate-5-phosphatase K)
- ISG15 (ISG15 ubiquitin like modifier)
- ISG20 (interferon stimulated exonuclease gene 20)
- LARP1 (La ribonucleoprotein 1, translational regulator)
- LOC119864110 (interferon-induced transmembrane protein 1-like)
- LOC119864112 (interferon-induced transmembrane protein 1-like)
- LOC119864113 (interferon-induced transmembrane protein 1-like)
- LOC119864114 (interferon-induced transmembrane protein 1-like)
- LOC475935 (interferon-induced transmembrane protein 1-like)
- LOC477518 (oligoadenylate synthetase-like 2)
- LOC483396 (interferon-induced transmembrane protein 1-like)
- LOC606890 (interferon-induced transmembrane protein 1)
- MAVS (mitochondrial antiviral signaling protein)
- N4BP1 (NEDD4 binding protein 1)
- NOTCH1 (notch receptor 1)
- NR5A2 (nuclear receptor subfamily 5 group A member 2)
- OAS1 (2'-5'-oligoadenylate synthetase 1)
- OAS2 (2'-5'-oligoadenylate synthetase 2)
- OAS3 (2'-5'-oligoadenylate synthetase 3)
- OASL (2'-5'-oligoadenylate synthetase like)
- PDE12 (phosphodiesterase 12)
- PLSCR1 (phospholipid scramblase 1)
- PPID (peptidylprolyl isomerase D)
- PROX1 (prospero homeobox 1)
- RAD23A (RAD23 homolog A, nucleotide excision repair protein)
- RNASEL (ribonuclease L)
- RSAD2 (radical S-adenosyl methionine domain containing 2)
- SHFL (shiftless antiviral inhibitor of ribosomal frameshifting)
- TARBP2 (TARBP2 subunit of RISC loading complex)
- TMEM39A (transmembrane protein 39A)
- TNF (tumor necrosis factor)
- TOP2B (DNA topoisomerase II beta)
- TRIM6 (tripartite motif containing 6)
- VAPB (VAMP associated protein B and C)
- ZNFX1 (zinc finger NFX1-type containing 1)

GO term: regulation of viral genome replication
Any process that modulates the frequency, rate or extent of viral genome replication.
Identifier: GO:0045069
Parent terms: is a regulation of viral life cycle
Regulates: regulates viral genome replication
Child terms with annotated genes: positive regulation of viral genome replication (16); negative regulation of viral genome replication (36); regulation of single stranded viral RNA replication via double stranded DNA intermediate (6)
